Gene set: ACACA
Species: Homo sapiens
Database: Harmonizome dataset NURSA Protein-Protein Interactions
Description: acetyl-CoA carboxylase alpha. Acetyl-CoA carboxylase (ACC) is a complex multifunctional enzyme system. ACC is a biotin-containing enzyme which catalyzes the carboxylation of acetyl-CoA to malonyl-CoA, the rate-limiting step in fatty acid synthesis. There are two ACC forms, alpha and beta, encoded by two different genes. ACC-alpha is highly enriched in lipogenic tissues. The enzyme is under long term control at the transcriptional and translational levels and under short term regulation by the phosphorylation/dephosphorylation of targeted serine residues and by allosteric transformation by citrate or palmitoyl-CoA. Multiple alternatively spliced transcript variants divergent in the 5' sequence and encoding distinct isoforms have been found for this gene. [provided by RefSeq, Jul 2008] (NCBI Entrez Gene Database, 31)
Link: http://www.ncbi.nlm.nih.gov/gene/31
Set type: interacting protein
Association: protein-protein associations by co-occurrence of proteins in complexes recovered using IP-MS
Measurement: protein complex by immuno-precipitation followed by mass spectrometry

Genes (15):
OGDH, ATP5F1B, H2BC3, DLD, CAPNS1, IRAG2, DOCK3, FANCD2, PLOD2, WNK1, PPFIBP1, CUL5, AIMP2, DNAH2, PCCA
